# PIK3CB (phosphatidylinositol-4,5-bisphosphate 3-kinase catalytic subunit beta)

Organism: Homo sapiens
Source: KEA3, STRING.bind library
Content: physical partners from STRING

Interacting proteins (218):
RAC3, TEK, LYN, RHOB, DNAJC6, NRBF2, FGF2, CBL, PLCB2, FGF7, KIRREL1, FGF18, LCK, PIP4K2B, AKT1, GAB1, IL2, BARD1, PSPN, TELO2, TYROBP, YWHAB, PLCL2, PLCG2, FLT1,
RICTOR, INPPL1, FGF1, KLRD1, YWHAG, IGF1R, MAPKAP1, PDGFB, PIK3C3, NRTN, SUPT20H, NRG3, FGF20, B2M, RHOA, GAB2, NTRK1, RNASEL, RAC1, GFRA2, FLT4, PIP5K1B, PIK3CA, CSF2RA, HCK,
TNS2, PLCB4, TNS1, PLCD1, PIK3R1, MEAF6, PTEN, TRAT1, GRAP, PLCL1, FGF6, GFRA1, PIK3C2B, PIK3CG, KLRC2, TRAF6, FGF3, YWHAE, PIK3R3, IL3, OCRL, LONRF2, HLA-E, RAC2, RAD1,
AKT3, ITSN2, FGFR4, ATG13, GAK, IGLL5, AKT1S1, PIP4K2A, AXL, FGF9, FGF16, PLCB1, RPTOR, VAC14, PLCD3, XRCC6, RHOC, CD2AP, IL2RG, TREM2, PIK3AP1, PDGFRA, PLCH2, GRAPL, SH2D2A,
PLCZ1, SYNJ1, IL2RA, FGF4, NRAS, FANCM, PIK3R2, TTI1, INSR, TAF12, IRS2, CSF2RB, SHC1, VAV3, INPP5D, TIAM2, KLB, KDR, FYN, YWHAZ, YWHAH, YWHAQ, PIK3R4, PIP4K2C, GAB4,
PIP5K1A, RAD50, GNG11, RIPK4, AKT2, GFRA4, CSF2, IL3RA, PIK3R5, PLCB3, FCGR2A, CD3G, BECN1, NGF, TPTE, MRGBP, FLT3, SYNJ2, IGBP1, PLCH1, FCGR1A, DMAP1, PIP4P1, SLF1, SOS1,
CBLB, SUPT3H, PIP5KL1, PLCE1, LAT2, CD40LG, RB1CC1, FGF19, PLCD4, IL5RA, PDPK1, JAK3, TAF10, GNGT1, ARTN, IL5, RHOG, CD40, ARHGAP22, FRS2, TIAM1, INSRR, GDNF, FGF22, INPP5B,
INPP5E, FGF23, ATM, GRAP2, ITSN1, PIK3R6, PIK3CD, JAK2, PTPN11, TADA3, ANGPT1, CDC42, PIK3C2G, PDGFRB, RET, WRN, FCGR3A, WDR38, EGFR, YES1, MLST8, IRS1, ETF1, HRAS, SYK,
PLCG1, VAV1, KRAS, IL2RB, TPTE2, ATG14, GFRA3, PIK3C2A, PIP4P2, GRB2, FGF10, VAV2, JAK1, TNS3, A1BG-AS1, PIP5K1C, NPHS1, IGHV3-11
